# CXXC1 (CXXC finger protein 1)

Organism: Homo sapiens
Source: ChIP-Atlas target genes
Method: ChIP-seq peaks within 1 kb of the transcription start site, averaged over public experiments; at most 1,000 genes are listed

Genes ranked by mean peak score (1000):
MRPS15 PAXBP1 DPP8 HEXD DUS2 DDX28 PSMD3 DPP9 TARDBP ZNF414 CACTIN HPS5 GTF2H1 SREK1IP1 CWC27 SART1 ANKRD13A OGA POLG PCBP2 LANCL2 CNOT6 HSPA9 POLR2J3 LRPPRC
TSPAN4 POLR2L DNAJC11 MAPKAPK5 DOHH MTRNR2L8 AURKAIP1 UBR4 DNAJB12 SETD1A LAMTOR5 ZNF335 PDXDC1 ARL8B TSN BUD13 NOC4L DDX51 FAM133B EIF1 USP14 PFDN4 SSNA1 ANAPC2 BNIP2
SUPV3L1 MLST8 MIA3 LSG1 MRPS28 SLC35E2B RPL22 TBL3 ATAD3A PUM3 KPNA6 UBC TAF15 ASH1L DNMT1 ZFPL1 CDCA5 EFTUD2 DNAAF19 KAT8 PIP4K2B POMZP3 WDR4 SECISBP2 SLC35E2A
TYW3 CRYZ CCAR2 STK35 MRPL44 TOMM22 CCNT2 YY1AP1 DAP3 USP15 NDST2 POLE3 C9orf43 COG2 SSU72 TIGD5 RBM42 EEF1D SLC25A32 DCAF13 PSMD7 COA8 BAG5 GBA1 EIF3B
CAAP1 PARK7 CUL2 RAVER1 PGLS PHRF1 AP1G1 MTRNR2L2 LRRC8A KYAT1 BZW1 PNN REXO1 PBRM1 GNL3 NELFA ATXN1L INO80 PPP4R3B LRCH4 FBXO24 CENPN PRKCI LRRFIP2 PRKDC
MCM4 GFM1 RPS6KB2 DUS3L QRICH1 XRN2 SMG5 WDR53 FBXO45 RITA1 DDX54 TMEM183A NDUFB1 CPSF2 NUCLEOLIN CLPTM1 FBXW7 SRSF11 UIMC1 NIPA2 CENPBD1P RNASEH1 RPL21 MRPL4 SOD2
MTIF3 PSMD1 KDM3B UTP18 MBTD1 HARBI1 ATG13 UPF1 DDX41 CWC25 SRRM2 THUMPD1 AKIRIN1 SENP5 CD164 PCIF1 FBXO33 CMTR1 TSLIG2 STX18 CCDC59 TMEM260 RFXANK BORCS8 FAM53C
CDC25C ARMH3 DCAF1 GHITM LONP1 CATSPERD HDAC2 C21orf91 S100A13 CHTOP ERCC6L2 EFCAB14 RPLP2 NEK9 FUS PSMG4 RWDD1 TRDMT1 RHBDD3 EWSR1 PYGO2 LOC101928120 BORCS7 NDUFS7 MGRN1
CCDC12 MIB2 RLF WDR18 ADPRS YARS1 S100PBP PSIP1 VDAC2 TSFM ATF4 ZNF721 PIGG RBM17 UBQLN1 TACO1 HDAC4 MSANTD2 SMN2 SMN1 RPL6 PTPN11 MTMR14 ASPSCR1 PEF1
TRIAP1 PURB NOL7 PKNOX1 POLR3F DZANK1 H4C11 TUBGCP6 TIMM22 TRRAP NDUFC1 NAA15 ING5 ZBTB17 PUF60 BNIP1 ACTR3 COMMD1 CCT4 ATP5F1A SLC25A16 TFPT PRPF31 LUC7L2 HADHB
HADHA MICU2 NCBP2AS2 NCBP2 GARS1 NOM1 NUP153 FAM149B1 ECD CTDP1 ZDHHC5 RPS15 HMGB1 EXOC2 ZC3H6 CEP63 ANAPC13 ADPGK CRYBB2 NOL12 NCOA5 RPS20 SRSF10 CDIPT PINX1
ATP9B ITFG2 SS18 ASB6 SFSWAP CLUH ANKRD17 PRDM10 RNF139 DCP1A IPO11 FLCN NOLC1 RPS15A TAF5 PPP5D1P CALM3 MRPL48 MRPL20 MAT2A WDR43 HDAC1 WASL HROB HNRNPUL1
RBBP6 SIVA1 BRPF1 RRP7A USP36 DHX16 HEXIM2 PKN2 ZNF219 PTCD2 MRPS27 ALG9 BZW2 ANKMY2 FAM117B MYO9B HAUS8 RAB11B CCT8 ZNF511 TUBGCP2 MED9 SLC30A5 MRPS11 MRPL46
GABPA ATP5PF SMIM10L1 PRH1-TAS2R14 ATXN7L2 MAPK1IP1L BANP ZGPAT TMED2 MANBAL ARFRP1 GCDH USP30 PPP4R3A RBM22 CSNK2A1 H4C12 UROS RPS28 NDUFA7 BCCIP POLR2J2 HAGH FAHD1 SRCAP
LOC730183 GPN3 FAM216A TMEM248 USF3 POLR2J PCBP1 SF3A1 NAT10 CCDC157 VPS37A PSME3 CNOT7 UBOX5 RPN2 MROH8 FASTKD5 SF3A3 SNRPF SKP1 MRPL55 DYNLT2 ITGB1BP1 ERMARD CPSF3
MRPS5 ENDOV SUCO NDUFS3 KBTBD4 THAP4 ATG4B SNRNP70 COPS3 EIF3M RBBP5 TNKS PPAN-P2RY11 PPAN ZNG1E LRRC40 TARBP2 ARIH2 ADCK1 MYL12A ZNG1C SNAP29 PI4KA ZFAND3 CCNL1
DCAF10 RCE1 PSMD6 SLC35E1 LARS2 GGA1 FRAT1 TMEM167B VTI1B SF1 KHDRBS1 PRPF40A ARL6IP6 TNRC6A RPS7 POLR3D DUSP12 TAS1R1 NOL9 BOD1 ILF3 RPTOR GADD45GIP1 EIF3F PRDX2
PEX39 ELK4 ZNF407 POR ZNF384 CCDC86 TMEM222 DENR FEM1B ECSIT LTO1 COX19 SCAND1 ATG101 ULK4 SAP30 RAB14 NR6A1 GSN NSFL1C SPHK2 RPL18 TRMT44 ACOX3 SLC39A6
MRPS10 TRAPPC4 RPS25 UBAP2 NUF2 TTC32 AAAS SMDT1 NUP54 MCRS1 UROD HECTD3 DENND4A ARL5A DNAJC27 C10orf143 ANKFY1 PRCC TMEM39B TERF2 GAN RCC1L NDUFAB1 DPH1 CNEP1R1
ATG5 TADA3 ARPC4-TTLL3 ARPC4 PRC1 RANBP2 EIF1AD BANF1 DMAP1 MORC2 PDCL TRIP4 TTC17 RPL35 ARPC5L CEP350 SPATA2 SURF4 NMT1 DCAKD TBCD TFRC ATRIP IQCH HNRNPAB
AAGAB C12orf43 RNF6 BOD1L1 RPS2 LOC102724594 U2AF1 BAIAP2L2 PGBD4 EXOSC9 EMC7 ATF7-NPFF ATF7 CTCF RMND1 DCPH1 AP5S1 MKLN1 TOMM40 SPTLC1 RNASEK APTX HGS ARL16 SLC25A6
ELMOD1 DNM2 NOL8 GNB2 DDX1 CENPP SMYD5 RPS8 MRPS16 WTAP ARF6 ZNG1F SMARCB1 LIN54 UQCC4 PDAP1 BUD31 TMEM230 HNRNPH1 GET4 INO80C ZBTB11 NME6 TRMT61B NUS1
NDUFA10 ATR ZNF3 UBXN1 NOL10 COPS7B NCBP3 YIPF2 TIMM29 XXYLT1 TMEM181 TMEM175 GAK RNF103-CHMP3 RMND5A KANSL3 CELF1 ANAPC10 ABCE1 SNX17 EIF2B4 LAMP1 MYL12B RAB5IF ARIH1
MYDGF BRMS1 TRAK2 STRADB MAF1 GOLGA3 PRMT3 NXF1 VAMP3 NSA2 GFM2 CAPRIN1 C21orf58 METTL9 SUCLG1 DIDO1 TEPSIN NDUFAF8 SMC3 SLC7A6OS PRMT7 PDIK1L COPS8 NDUFA9 AKAP3
UBE2J2 SZRD1 ZBTB40 PPP6C PHKB ITFG1 FAF1 RNF166 NUP214 LRRC37A3 CTU2 PSMA1 FOXJ3 C2orf69 ANKRD12 PPIB SMARCE1 ATAD3B ZNF668 ZNF646 NFX1 CNOT2 TRMT2A RANBP1 BDP1
ADSL FEM1A ZC3H3 FAM174C RAB28 SEC13 UQCRQ PPP2R3B GDF9 RRP1B HSF2BP ZC3H18 TMEM259 EIF2S2 VIRMA STX6 ZNF830 LSM8 CCT6B SYVN1 ZNF24 UBIAD1 STARD4 SDHAF2 EXOSC10
CPSF7 CASC3 GRB2 TSLIG3B CMSS1 YWHAB CENPE RPP14 NDUFAF6 HTD2 PCNT SNRPD3 RNF141 GUCD1 ZNF202 ASAH1 PRMT1 PPP2R5B MKRN2 MARCHF7 OGFOD2 OGDH RPS14 LINS1 ASB7
SEC22B SLX9 VCPKMT SNRPC RNPS1 MARCHF5 CPEB3 NOCT RNH1 PHAX PEX3 ADAT2 SIGMAR1 CLK4 MRPS23 EIF4B POLR1B DMAC2 MRM3 GLOD4 ELP5 CTDNEP1 CNOT11 DPH7 SCLY
ATP13A1 ATP8A1 GTF2H3 EIF2B1 TBCCD1 PUM2 CDK12 KCNAB2 HNRNPL HCFC2 GLT8D2 FAM193A ABT1 TRMU ETF1 AASDH NUBP1 GTF2B ZC3H15 WASF2 SRSF7 FRAT2 IFT74 TMEM18 PEX10
GTF2IRD2B FNBP4 MAP3K7 KCTD2 ATP5PD SRSF6 IMMT DCP1B UQCRC2 PTCD1 PCNX3 NF2 LUC7L E4F1 CPSF4 UNC50 MTMR10 COA5 CDK11B RAF1 OXR1 SLC35F5 HEXIM1 SAMM50 MFN2
CDK11A SACM1L EIF4H SEC61B ALG2 RPL9 PIK3R3 LIAS COASY PTDSS1 MTERF3 FUBP3 TIGD6 HMGXB3 PSMC3 C19orf48P STARD3 SRP72 PRPF19 WIZ WFDC3 DNTTIP1 SF3B5 MAGOH EMC8
COX4I1 RPL13 RMC1 HYAL2 FRG1 SETD3 HNRNPD CCNK CHMP4B METTL3 ATP6V0C SMU1 TUT1 PRDX1 CGRRF1 SUGCT MPLKIP PDCD2 NKIRAS2 DNAJC7 ZZEF1 CYB5D2 SLC35B1 USP20 UBR5
MRPS24 MKRN1 C9orf78 GLRX3 MAP3K4 H3C11 GID4 BIRC6 ATPAF2 PPM1G AFF1 PPIL4 GSPT1 WDR74 RRM1 IPPK IMP3 NDUFS1 EEF1B2 MAP2K2 ANKRD54 NDUFV1 ERCC5 ZFAND5 RBM15B
MAN2C1 RPS16 SPDYE14 SPDYE10 SENP1 RPL3 PFKM PAN3 GPATCH3 RMDN3 UBAP1 SSBP1 DNAJC14 HNRNPR AGO3 EDF1 AKT2 ATXN2L USP19 UNC79 LEMD2 BTBD7 ARF3 PHAF1 UBE2V2
TPM3 FBXW2 CCNYL1 TUBGCP5 RPS12 NAPA MTF2 KPTN AKT1S1 AFTPH SRRT IKZF5 FAM228B ACADSB ZNF740 CSAD PSMB2 ASF1A TRMT5 SLC38A6 MRPL2 KLC4 LARP4 SYNRG RPS6
HNRNPA3 CCNDBP1 LRRC47 H3C13 TATDN3 NSL1 CCNA2 ASXL2 TRAPPC10 SUMF1 IPO13 INO80D WDHD1 SOCS4 RAB7A MAPK14 EIF4A3 UBE2Z SLTM SELENOH YJU2B FSIP1 NDUFA6 ANKRD40 RPS26
MRPL58 SECISBP2L GANAB GABPB2 ZSCAN32 ZNF174 TNPO2 RAD54L2 RABGEF1 PLAA CUL3 TIMM50 REEP4 KAT7 BCL2L1 PPP2R1A COX5A CDC42 UQCRFS1 TAF9 RAD17 CLPB AK6 TSSC4 STAM
CSE1L CACYBP ANAPC5 SLC39A3 GTF2A2 DDX19A KLHL18 KIF9 H3-3B DCAF8 MAP3K2 POLR2C COX18 TPP2 EP400 ATP5MG OXNAD1 GABPB1 DPH3 LUC7L3 ZFP91 RIF1 CHERP ADAR SLMAP
ALDH4A1 IFRD2 NUDT5 MRTO4 EMC1 CDC123 CCAR1 PSMD9 IFT52 HPD GCN1 CNOT3 ATF6 SNX5 MGME1 SNAPC2 ATG16L1 SEC16A C9orf163 ACAD9 DDX46 COPB1 NDUFV2 EIF5 DHPS
KDM1A ERLIN2 COA6 FASTKD4 OSBP VPS26C RPS19 PTGES2 PAK4 WHAMM UQCRH LRRC41 TDG NOP9 DHRS1 SLX1B SLX1A BOLA2-SMG1P6 BOLA2B BOLA2 YTHDF2 RELT NUP133 SREBF2 SLBP
